Organism: Homo sapiens
Source: ChEA3 tissue library, skin
Content: genes co-expressed with the factor in samples of this tissue

Co-expressed genes (300):
OSBPL8, IBTK, CUL5, FGFR1OP2, STYX, ZFAND1, NHLRC3, TMEM106B, FOXN2, CARNMT1, TMEM168, MORC3, DNAJB14, TMEM167B, RNF13, SREK1IP1, RAB2A, TMX1, CFAP97, SLC35A3, POLI, FCHO2, TMEM65, MOB1B, PPP1R2,
NDUFA5, NBN, ACBD3, ARHGAP12, IER3IP1, ATP7A, UFL1, FAM204A, OXR1, CDC73, GTPBP10, ZNF148, CAPZA2, MED23, PRKAA1, PRKAR1A, STAM2, PPP1R12A, SLC35F5, CREB1, FZD6, SLC33A1, PCGF5, EEA1, CMTM6,
RO60, LYRM1, GNG12, UBE2W, ZBTB6, CLDN16, B3GNT2, ATP6V1A, TBL1XR1, THAP5, CD164, APPL1, PJA2, LIN7C, CSNK1G3, ANKRD42, SMIM14, LYPLA1, RASSF9, LMBRD2, PCMTD1, MAP3K2, CRLF3, KCTD18, LNX2,
CA13, IPMK, MBIP, UGCG, SEPTIN14, C2orf69, DPY19L4, RLIG1, AP1AR, CTBS, ALG10B, ACAP2, REST, TMEM128, TRIP11, TMEM14A, TLR3, NDFIP2, PCNP, CLDN12, PIGN, CLDND1, KLHL24, XIAP, CNOT7,
TMED2, GNAI1, PRRC1, ATE1, FEM1B, SCAMP1, EDEM3, RIMOC1, RAP2A, RAB18, TSNAX, SMAD5, BCAP29, CMPK1, TMEM144, RWDD4, PIK3CA, CLCN3, SEPTIN7, SELENOT, FAM135A, RSBN1, TASOR, LYSMD3, CDC42SE2,
CEP44, UFM1, RAB21, SSR1, POLR2M, SEL1L, VPS36, TMTC3, MITD1, ANKRD28, ZC2HC1A, CPNE3, GNG10, CTDSPL2, KATNBL1, PGGT1B, ADAM10, GTF2A1, ANKRD13C, EFR3A, FBXO3, SLC38A2, VPS50, SHOC2, SUMO1,
ZNF781, CNEP1R1, EPS15, RAB33B, HIPK3, PLEKHF2, DDHD2, SRGAP2C, GHITM, RAB14, AFTPH, YWHAZ, ZC3H11A, PEX13, DTWD2, PKN2, ZCCHC7, TPD52, SMARCAD1, ZNF654, RAB1A, PPM1A, PDP1, KLHL8, CSNK1A1,
RASA2, RICTOR, FAM91A1, RAB28, PCMTD2, APPBP2, SPAST, MIER3, NHLRC2, PEX1, ZBTB33, TULP4, PM20D2, SPOPL, PPP4R3A, CD58, ARHGAP5, ZNF24, SLC15A4, MAGT1, BKGD, CDK17, NAB1, TMX3, CREBRF,
LNPK, HACE1, AP3B1, SLC30A9, SLC25A30, MAP4K5, SMIM15, USP46, MBNL2, TRMT13, PLEKHA3, ABI1, BTBD7, ZNF644, TAPT1, VPS26A, YIPF6, EIF4E, MTMR6, GOLPH3L, CHD9, GABPA, RP11-33B1.1, SPAG16, EVI5,
CHMP5, DST, PRRG1, CBFB, CPEB2, BACH1, KMT2E, PPP2R5E, USP32P2, ZFAND6, ERN1, KIF3A, ZC3H6, MBOAT2, MAT2B, TRAPPC6B, DENND6A, CFAP418, KIF21A, NFIA, SCARF1, TRIT1, SNAP23, PAPOLG, NAPEPLD,
ABCA5, TRA2A, H3-3B, ZFP14, TMEM64, PDZD8, REEP3, THUMPD2, CLINT1, LMBRD1, SVIP, NUDT4, WDSUB1, TSLIG2, PPP4R2, LAMP2, SLMAP, ARFIP1, FAM76B, VAPA, IMPACT, SIAH1, ZRANB2, RAB6A, ZKSCAN1,
AK3, PYURF, GPBP1, IL33, EAF1, C18orf32, RMND5A, MTHFD2L, GALNT1, IKZF5, SMIM13, STXBP3, DCUN1D1, SYPL1, MAP3K1, LEPR, FBXW7, DNAJB9, ADSS2, CEP57, ACADL, NADK2, PREPL, CLPX, ZNF28

Transcription factor: ZBTB41 (zinc finger and BTB domain containing 41)
